Relations of Homo sapiens CDADC1 in curated interaction databases, through Pathway Commons

CDADC1 interacts with AMOTL1 (IntAct/BioGRID) [PMID 27173435]; BLTP3B (IntAct/BioGRID) [PMID 27173435]; COBLL1 (IntAct/BioGRID) [PMID 27173435]; DDHD1 (IntAct/BioGRID) [PMID 27173435]; DYNLL1 (BioGRID) [PMID 33961781]; DYNLL2 (BioGRID) [PMID 33961781]; H1-1 (IntAct/BioGRID) [PMID 30021884]; HDAC2 (BioGRID) [PMID 30737378]; HMBOX1 (IntAct/BioGRID) [PMID 27173435]; IFFO1 (IntAct/BioGRID) [PMID 27173435]; SCML1 (IntAct/BioGRID) [PMID 27173435]; TLK2 (IntAct/BioGRID) [PMID 27173435].